Set: ACETAMINOPHEN
Species: Homo sapiens
Database: Enrichr library DGIdb Drug Targets 2024
Set type: protein targets of a drug or compound
Resource: https://dgidb.org/

Genes (39):
ABCB1, BRD2, CCND1, CD44, CDK2, COMT, CXCL8, CYP1A2, CYP2A6, CYP2C19, CYP2C9, CYP2D6, CYP2E1, CYP7B1, FAAH, HLA-DQB1, HSPA8, HTR4, NPIPB8, OPRM1, PLA2G4A, PLCG1, PTGS1, PTGS2, SULT1A4,
SULT1E1, SULT2A1, TLR4, TNFRSF11A, TRPV1, UGT1A10, UGT1A3, UGT1A4, UGT1A5, UGT1A6, UGT1A7, UGT1A8, UGT1A9, UGT2B15
